# Cell cycle: chromosome dynamics: kinase

Organism: Caenorhabditis elegans
Source: WormCat

Genes (2):
air-2, plk-2
